GO term: transepithelial transport
Species: Bos taurus
Database: Gene Ontology annotations
Description: The directed movement of a substance from one side of an epithelium to the other.
Identifier: GO:0070633
Parent terms: is a transport
Child terms with annotated genes: transepithelial chloride transport (3); epithelial fluid transport (7); transepithelial ammonium transport (4)
Aspect: biological process
Evidence codes: IEA electronic annotation; IGI genetic interaction; ISS sequence or structural similarity

Genes annotated directly (3):
- SLC1A3 (solute carrier family 1 member 3): involved in, IGI with UniProtKB:A0A3Q1LFK0, UniProtKB:A0A3Q1M3C0, UniProtKB:A0A3Q1MR13, UniProtKB:A0A3Q1MV72 (has target start location basal plasma membrane; has target end location apical plasma membrane; part of L-aspartate transmembrane transport; has target start location basal plasma membrane; has target end location apical plasma membrane) PMID:22392649; IEA
- GPLD1 (glycosylphosphatidylinositol specific phospholipase D1): involved in, ISS
- SLC1A1 (solute carrier family 1 member 1): involved in, IGI with UniProtKB:A0A3Q1LFK0, UniProtKB:A0A3Q1M3C0, UniProtKB:A0A3Q1MR13, UniProtKB:A0A3Q1MV72 (has target start location basal plasma membrane; has target end location apical plasma membrane; part of L-aspartate transmembrane transport; has target start location basal plasma membrane; has target end location apical plasma membrane) PMID:22392649; IEA

Genes annotated directly: involved in, IEA (7):
ABCG2, GOLGA1, PARP12, PRKD1, SLC1A2, SLC1A6, SLC1A7

Further genes annotated to more specific terms (13):
A0AAA9S9T4, A0AAF6YHR7, AHCYL1, AQP1, CFTR, CLCN7, CLDN18, P2RY4, RHBG, RHCG, SLC12A2, SLC5A1, SLC9A4
